# Glia cells, Embryonic fibroblasts

Organism: Mus musculus
Source: singleCellBase
Tissue: Embryonic fibroblasts

Markers, PMID 30712874 (36):
Frzb, Tesc, Zfp36l1, X1500015O10Rik, Tnfrsf19, Tst, Gfap, Gas1, Dcn, Cyp1b1, Eya1, Zic5, L, Thrsp, Cav1, Hspb8, Id1, Emid1, Mt1, E330013P04Rik, Pdlim3, Mgll, Cavin2, Gdf10, Adamts19,
Mt2, Nme7, X0610040J01Rik, Prex2, Lef1, Rmst, Crip1, Sp5, Hopx, Id3, Wnt8b

Markers, PMID 30712874 (39):
- Mt2 (metallothionein 2)
- Dbi (diazepam binding inhibitor)
- Fabp7 (fatty acid binding protein 7, brain)
- Mt1 (metallothionein 1)
- Clu (clusterin)
- Hes5 (hes family bHLH transcription factor 5)
- Id1 (inhibitor of DNA binding 1, HLH protein)
- Id3 (inhibitor of DNA binding 3)
- Enkur (enkurin, TRPC channel interacting protein)
- Lxn (latexin)
- Mlc1 (megalencephalic leukoencephalopathy with subcortical cysts 1 homolog (human))
- Serpine2 (serine (or cysteine) peptidase inhibitor, clade E, member 2)
- Mlf1 (myeloid leukemia factor 1)
- Apoe (apolipoprotein E)
- Nherf1 (NHERF family PDZ scaffold protein 1)
- Fbxo2 (F-box protein 2)
- Ccn1 (cellular communication network factor 1)
- Nlrx1 (NLR family member X1)
- Mgst1 (microsomal glutathione S-transferase 1)
- Riiad1 (regulatory subunit of type II PKA R-subunit (RIIa) domain containing 1)
- Ttyh1 (tweety family member 1)
- Emp2 (epithelial membrane protein 2)
- Selenom (selenoprotein M)
- Ppp1r
- Gfap (glial fibrillary acidic protein)
- Mia (MIA SH3 domain containing)
- Bcan (brevican)
- Sparcl1 (SPARC-like 1)
- Gstm1 (glutathione S-transferase, mu 1)
- Slc1a3 (solute carrier family 1 (glial high affinity glutamate transporter), member 3)
- Fos (Fos proto-oncogene, AP-1 transcription factor subunit)
- Tmem47 (transmembrane protein 47)
- Tppp3 (tubulin polymerization-promoting protein family member 3)
- Ednrb (endothelin receptor type B)
- Pla2g7 (phospholipase A2, group VII (platelet-activating factor acetylhydrolase, plasma))
- Egr1 (early growth response 1)
- Foxj1 (forkhead box J1)
- Metrn (meteorin, glial cell differentiation regulator)
- Hes1 (hes family bHLH transcription factor 1)

Markers, PMID 30712874 (36):
Mfng, Rcn1, Loxl1, Dll1, Tox3, Efhd2, Tead2, Chd7, Lima1, Myo10, Tfap2c, Sox21, Gfap, Rhbdl3, Heg1, Eomes, Neurog2, Inppl1, Sfrp1, Nme4, Igfbp5, Mims2, Ptgds, Kcne5, Gadd45g,
Csrp1, Btg2, Gm29260, Gamt, Lrrn3, Acads, Celsr1, Hes6, Pax6, Snhg18, Btbd17

Subtypes: Radial glia cells
Papers: Optimal-Transport Analysis of Single-Cell Gene Expression Identifies Developmental Trajectories in Reprogramming
